Curated Gene Ontology annotations of one organism
Evidence codes: ISS sequence or structural similarity

mitochondrial inner membrane (cellular component, GO:0005743)
- MT-CYB (Cytochrome b): located in, ISS

Organism: Cochliomyia hominivorax
